Organism: Rattus norvegicus
Source: Reactome, Enrichment Map gene sets
Note: members projected from human orthologs

Genes (35):
- Ap1b1 (adaptor related protein complex 1 subunit beta 1)
- Ap1g1 (adaptor related protein complex 1 subunit gamma 1)
- Ap1g2 (adaptor related protein complex 1 subunit gamma 2)
- Ap1m1 (adaptor related protein complex 1 subunit mu 1)
- Ap1m2 (adaptor related protein complex 1 subunit mu 2)
- Ap1s1 (adaptor related protein complex 1 subunit sigma 1)
- Ap1s2 (adaptor related protein complex 1 subunit sigma 2)
- Ap1s3 (adaptor related protein complex 1 subunit sigma 3)
- Ap4b1 (adaptor related protein complex 4 subunit beta 1)
- Ap4e1 (adaptor related protein complex 4 subunit epsilon 1)
- Ap4m1 (adaptor related protein complex 4 subunit mu 1)
- Ap4s1 (adaptor related protein complex 4 subunit sigma 1)
- App (amyloid beta precursor protein)
- Arf1 (ARF GTPase 1)
- Arrb1 (arrestin, beta 1)
- Bloc1s1 (biogenesis of lysosomal organelles complex-1, subunit 1)
- Chmp2a (charged multivesicular body protein 2A)
- Clta (clathrin, light chain A)
- Cltb (clathrin, light chain B)
- Cltc (clathrin heavy chain)
- Clvs1 (clavesin 1)
- Clvs2 (clavesin 2)
- Ctsz (cathepsin Z)
- Dnajc6 (DnaJ heat shock protein family (Hsp40) member C6)
- Dnase2 (deoxyribonuclease 2, lysosomal)
- Dnm2 (dynamin 2)
- Gns (glucosamine (N-acetyl)-6-sulfatase)
- Hgs (hepatocyte growth factor-regulated tyrosine kinase substrate)
- Hspa8 (heat shock protein family A (Hsp70) member 8)
- M6pr (mannose-6-phosphate receptor, cation dependent)
- Sh3gl2 (SH3 domain containing GRB2 like 2, endophilin A1)
- Txndc5 (thioredoxin domain containing 5)
- Vamp2 (vesicle-associated membrane protein 2)
- Vamp7 (vesicle-associated membrane protein 7)
- Vamp8 (vesicle-associated membrane protein 8)

Pathway: Lysosome Vesicle Biogenesis
Identifier: R-RNO-432720.1
